# nucleobase-containing small molecule catabolic process

Organism: Sus scrofa
Source: Gene Ontology annotations
Aspect: biological process
Evidence codes: IEA electronic annotation

The chemical reactions and pathways resulting in the breakdown of a nucleobase-containing small molecule: a nucleobase, a nucleoside, or a nucleotide.

Genes annotated directly (2):
- ENTPD4 (ectonucleoside triphosphate diphosphohydrolase 4): involved in, IEA
- ENTPD7 (ectonucleoside triphosphate diphosphohydrolase 7): involved in, IEA

Further genes annotated to more specific terms (11):
- ENPP4 (ectonucleotide pyrophosphatase/phosphodiesterase 4)
- CDA (cytidine deaminase)
- URAD (ureidoimidazoline (2-oxo-4-hydroxy-4-carboxy-5-) decarboxylase)
- ADA2 (adenosine deaminase 2)
- DERA (deoxyribose-phosphate aldolase)
- MAPDA (N6-Methyl-AMP deaminase)
- ADA (adenosine deaminase)
- UPP2 (uridine phosphorylase 2)
- UPP1 (uridine phosphorylase 1)
- XDH (xanthine dehydrogenase)
- GDA (guanine deaminase)

Identifier: GO:0034656
Synonyms: nucleobase, nucleoside and nucleotide breakdown; nucleobase, nucleoside and nucleotide catabolism; nucleobase, nucleoside and nucleotide degradation
Parent terms: is a nucleobase-containing compound catabolic process; is a small molecule catabolic process; is a nucleobase-containing small molecule metabolic process
Child terms with annotated genes: nucleoside catabolic process (11)
